Calcium load-activated calcium channel subunits (CLAC)
Drosophila melanogaster, FlyBase gene groups

Identifier: FBgg0001883
Parent terms: subgroup of Calcium-activated ion channels (CAACT); subgroup of Calcium channel subunits (CAC)

Members (1):
- CG10470 (uncharacterized protein)
